Gene class: Elevated expression in eosinophil (blood cell)
Species: Homo sapiens
Database: Human Protein Atlas

Genes (572):
- ABCA1: (group enriched, 13.1 nTPM)
- ABCG1: (group enriched, 35.7 nTPM)
- ABHD12B: (group enriched, 1.0 nTPM)
- ABHD16B: (immune cell enhanced, 2.7 nTPM)
- ABHD2: (immune cell enhanced, 70.0 nTPM)
- ABO: (immune cell enhanced, 2.1 nTPM)
- ABTB2: (group enriched, 5.0 nTPM)
- AC213203.2: (immune cell enriched, 9.1 nTPM)
- ACACB: (immune cell enhanced, 17.6 nTPM)
- ACKR2: (group enriched, 3.8 nTPM)
- ACOT11 (acyl-CoA thioesterase 11): (immune cell enhanced, 4.5 nTPM)
- ACP3: (immune cell enhanced, 139.9 nTPM)
- ACSM1: (immune cell enhanced, 1.3 nTPM)
- ACSM3: (immune cell enhanced, 23.5 nTPM)
- ACVR1B: (immune cell enhanced, 3.9 nTPM)
- ADAM19: (group enriched, 140.1 nTPM)
- ADAM8: (group enriched, 259.4 nTPM)
- ADAMDEC1: (immune cell enhanced, 1.9 nTPM)
- ADGRE1: (immune cell enhanced, 325.5 nTPM)
- ADGRE2: (group enriched, 74.8 nTPM)
- ADGRE3: (group enriched, 510.3 nTPM)
- ADGRG3: (immune cell enhanced, 142.5 nTPM)
- ADGRG5: (immune cell enhanced, 126.2 nTPM)
- ADORA3: (immune cell enriched, 602.8 nTPM)
- AFAP1: (immune cell enhanced, 2.5 nTPM)
- AFF2: (group enriched, 1.0 nTPM)
- AJAP1: (immune cell enhanced, 1.8 nTPM)
- AKT1: (immune cell enhanced, 24.3 nTPM)
- ALDH3B1: (immune cell enhanced, 157.1 nTPM)
- ALDH6A1: (immune cell enhanced, 43.2 nTPM)
- ALOX15: (immune cell enriched, 608.0 nTPM)
- ALOX5AP: (group enriched, 4044.4 nTPM)
- ALS2: (group enriched, 6.8 nTPM)
- AMPD2: (group enriched, 19.3 nTPM)
- ANKRD55: (group enriched, 20.8 nTPM)
- ANXA11: (immune cell enhanced, 445.0 nTPM)
- AOC1: (immune cell enriched, 31.3 nTPM)
- ARAP3: (group enriched, 3.3 nTPM)
- AREG: (group enriched, 11.8 nTPM)
- ARHGAP10: (immune cell enhanced, 16.8 nTPM)
- ARHGEF33: (immune cell enriched, 4.7 nTPM)
- ARL6IP6: (group enriched, 302.0 nTPM)
- ARRDC4 (arrestin domain containing 4): (group enriched, 1.5 nTPM)
- ARSB: (immune cell enhanced, 25.5 nTPM)
- ASB2: (immune cell enriched, 51.0 nTPM)
- ASCL2: (immune cell enhanced, 7.9 nTPM)
- ASRGL1: (immune cell enhanced, 270.3 nTPM)
- ATG16L2: (immune cell enhanced, 45.5 nTPM)
- ATP6V0A2: (immune cell enhanced, 13.5 nTPM)
- AVP: (immune cell enriched, 2.8 nTPM)
- B3GNT8: (group enriched, 146.9 nTPM)
- BACE2: (group enriched, 5.2 nTPM)
- BCL2A1: (group enriched, 293.8 nTPM)
- BCL3: (group enriched, 5.5 nTPM)
- BEGAIN: (immune cell enhanced, 2.8 nTPM)
- BEX1: (immune cell enhanced, 3.4 nTPM)
- BIK: (immune cell enhanced, 73.0 nTPM)
- BLTP1: (immune cell enhanced, 1.9 nTPM)
- BRI3BP: (immune cell enhanced, 13.1 nTPM)
- C19orf38: (group enriched, 169.8 nTPM)
- C3AR1: (group enriched, 452.5 nTPM)
- C5AR2: (group enriched, 11.9 nTPM)
- C6orf52: (group enriched, 2.7 nTPM)
- C8orf58: (immune cell enhanced, 1.2 nTPM)
- C9orf40: (immune cell enhanced, 2.1 nTPM)
- CACNG6: (group enriched, 8.0 nTPM)
- CAMK1: (immune cell enriched, 281.1 nTPM)
- CAMK1D: (immune cell enhanced, 64.4 nTPM)
- CAMK2G: (immune cell enhanced, 128.4 nTPM)
- CAMKK2: (group enriched, 62.2 nTPM)
- CAMP (cathelicidin antimicrobial peptide): (group enriched, 84.7 nTPM)
- CAPG: (group enriched, 714.5 nTPM)
- CAPNS2: (group enriched, 3.8 nTPM)
- CASP3: (group enriched, 332.6 nTPM)
- CASS4: (group enriched, 23.1 nTPM)
- CAT: (immune cell enriched, 4747.5 nTPM)
- CCDC121: (immune cell enhanced, 10.8 nTPM)
- CCDC125: (immune cell enhanced, 15.0 nTPM)
- CCDC146: (immune cell enhanced, 14.4 nTPM)
- CCDC170 (coiled-coil domain containing 170): (immune cell enhanced, 6.2 nTPM)
- CCDC24: (group enriched, 1.0 nTPM)
- CCL2 (C-C motif chemokine ligand 2): (group enriched, 3.1 nTPM)
- CCL23: (immune cell enriched, 184.4 nTPM)
- CCL3L3: (group enriched, 4.2 nTPM)
- CCL4L2: (immune cell enriched, 122.3 nTPM)
- CCN3: (group enriched, 64.9 nTPM)
- CCNG2: (immune cell enhanced, 21.1 nTPM)
- CCPG1: (immune cell enhanced, 280.3 nTPM)
- CCR3: (group enriched, 2516.4 nTPM)
- CD101 (CD101 molecule): (immune cell enhanced, 97.1 nTPM)
- CD24: (group enriched, 86.4 nTPM)
- CD300LB: (immune cell enhanced, 76.1 nTPM)
- CD300LF: (immune cell enhanced, 234.8 nTPM)
- CD46: (group enriched, 387.4 nTPM)
- CD63: (immune cell enhanced, 1861.6 nTPM)
- CD9: (group enriched, 1159.2 nTPM)
- CDK15: (group enriched, 3.7 nTPM)
- CEACAM1: (group enriched, 44.1 nTPM)
- CEBPE: (immune cell enriched, 504.5 nTPM)
- CENPU: (group enriched, 14.3 nTPM)
- CENPV: (immune cell enhanced, 1.3 nTPM)
- CEP19 (centrosomal protein 19): (group enriched, 58.8 nTPM)
- CEP85: (immune cell enhanced, 19.2 nTPM)
- CFAP276: (immune cell enriched, 2.1 nTPM)
- CFAP45: (group enriched, 3.0 nTPM)
- CHKA: (immune cell enhanced, 6.1 nTPM)
- CHPT1: (group enriched, 14.7 nTPM)
- CHRFAM7A: (immune cell enhanced, 2.9 nTPM)
- CHST11: (group enriched, 11.3 nTPM)
- CHST13: (immune cell enriched, 155.5 nTPM)
- CIB3: (immune cell enhanced, 2.3 nTPM)
- CIITA: (group enriched, 15.5 nTPM)
- CITED2: (immune cell enhanced, 27.8 nTPM)
- CLC: (group enriched, 21548.5 nTPM)
- CLDN10 (claudin 10): (group enriched, 1.3 nTPM)
- CLEC12A: (immune cell enhanced, 203.3 nTPM)
- CMPK2: (immune cell enhanced, 5.0 nTPM)
- CMTM1: (group enriched, 6.2 nTPM)
- CMTM8: (immune cell enhanced, 1.6 nTPM)
- CNR2: (group enriched, 35.1 nTPM)
- COL9A2: (group enriched, 3.2 nTPM)
- COLGALT1: (group enriched, 11.2 nTPM)
- COTL1: (group enriched, 3426.1 nTPM)
- CR1: (group enriched, 17.2 nTPM)
- CRACR2B: (group enriched, 3.7 nTPM)
- CREG1: (group enriched, 75.9 nTPM)
- CSF1 (colony stimulating factor 1): (group enriched, 22.3 nTPM)
- CTNNBIP1: (immune cell enhanced, 13.8 nTPM)
- CYB5R2: (group enriched, 6.1 nTPM)
- CYBA: (immune cell enhanced, 756.9 nTPM)
- CYP4F12: (group enriched, 14.9 nTPM)
- CYP7B1: (group enriched, 1.5 nTPM)
- CYSLTR1: (immune cell enhanced, 85.9 nTPM)
- CYSLTR2: (immune cell enriched, 89.7 nTPM)
- DACH1: (group enriched, 11.3 nTPM)
- DAPK1: (group enriched, 8.7 nTPM)
- DAPK2: (group enriched, 138.6 nTPM)
- DEGS2: (group enriched, 6.7 nTPM)
- DENND3: (immune cell enhanced, 34.7 nTPM)
- DEPDC7: (immune cell enhanced, 6.7 nTPM)
- DGAT2: (group enriched, 138.1 nTPM)
- DGKG: (group enriched, 1.2 nTPM)
- DHRS9: (group enriched, 99.5 nTPM)
- DIXDC1 (DIX domain containing 1): (immune cell enriched, 5.2 nTPM)
- DOK2: (immune cell enhanced, 1568.8 nTPM)
- DPEP2: (group enriched, 844.3 nTPM)
- DPEP2NB: (immune cell enhanced, 1.0 nTPM)
- DSC2: (group enriched, 29.9 nTPM)
- ECHDC3: (immune cell enriched, 15.5 nTPM)
- EEPD1: (immune cell enhanced, 51.9 nTPM)
- EFCAB5: (immune cell enhanced, 3.2 nTPM)
- EGFL7: (group enriched, 3.5 nTPM)
- ENSG00000241489: (immune cell enhanced, 15.9 nTPM)
- ENSG00000260861: (immune cell enhanced, 78.8 nTPM)
- ENSG00000267561: (immune cell enhanced, 1.7 nTPM)
- ENTPD1: (immune cell enhanced, 102.4 nTPM)
- ENTPD5: (group enriched, 9.4 nTPM)
- EPAS1: (group enriched, 8.4 nTPM)
- EPN2: (group enriched, 28.4 nTPM)
- EPS8L1: (immune cell enhanced, 2.3 nTPM)
- EPX: (immune cell enriched, 2.2 nTPM)
- EXOC3: (immune cell enhanced, 61.1 nTPM)
- F11R: (group enriched, 166.2 nTPM)
- F12: (immune cell enhanced, 1.7 nTPM)
- F5 (coagulation factor V): (group enriched, 8.1 nTPM)
- F8A2: (immune cell enriched, 1.5 nTPM)
- F8A3: (immune cell enriched, 1.5 nTPM)
- FAAH: (immune cell enhanced, 29.2 nTPM)
- FAM110A: (group enriched, 163.7 nTPM)
- FAM110B: (group enriched, 14.0 nTPM)
- FAM124B: (immune cell enhanced, 17.2 nTPM)
- FAM170B: (immune cell enriched, 1.9 nTPM)
- FAM209B: (immune cell enhanced, 1.0 nTPM)
- FAM3B: (immune cell enhanced, 1.4 nTPM)
- FAM86B1: (group enriched, 1.1 nTPM)
- FAR2: (immune cell enhanced, 39.0 nTPM)
- FBP1: (immune cell enhanced, 403.7 nTPM)
- FBXL13: (group enriched, 14.8 nTPM)
- FES: (immune cell enhanced, 316.6 nTPM)
- FFAR2: (group enriched, 85.0 nTPM)
- FFAR3 (free fatty acid receptor 3): (group enriched, 2.5 nTPM)
- FGD4: (group enriched, 8.2 nTPM)
- FGFR2: (group enriched, 2.0 nTPM)
- FGL2: (group enriched, 226.5 nTPM)
- FHL3: (immune cell enriched, 336.7 nTPM)
- FKBP1B: (immune cell enhanced, 2.2 nTPM)
- FKBP8: (group enriched, 93.7 nTPM)
- FNDC10: (immune cell enhanced, 1.6 nTPM)
- FOXI1: (immune cell enriched, 1.5 nTPM)
- FRAT1: (group enriched, 8.7 nTPM)
- FRAT2 (FRAT regulator of Wnt signaling pathway 2): (group enriched, 15.0 nTPM)
- FRRS1: (immune cell enriched, 12.4 nTPM)
- FRY: (group enriched, 11.9 nTPM)
- G6PD: (immune cell enhanced, 383.4 nTPM)
- GAA: (group enriched, 22.9 nTPM)
- GADD45A: (immune cell enhanced, 48.5 nTPM)
- GADD45G: (immune cell enriched, 4.9 nTPM)
- GALNT6: (immune cell enhanced, 29.2 nTPM)
- GAPT: (immune cell enriched, 647.3 nTPM)
- GATA1: (immune cell enriched, 463.2 nTPM)
- GCA: (group enriched, 328.1 nTPM)
- GCNT1 (glucosaminyl (N-acetyl) transferase 1): (immune cell enhanced, 21.7 nTPM)
- GFI1B: (group enriched, 396.6 nTPM)
- GFOD1: (group enriched, 15.5 nTPM)
- GGT5: (immune cell enhanced, 4.5 nTPM)
- GHRL: (group enriched, 12.4 nTPM)
- GNAT2: (group enriched, 2.5 nTPM)
- GOLIM4: (immune cell enhanced, 10.9 nTPM)
- GPD2: (group enriched, 1.7 nTPM)
- GPR141: (group enriched, 8.0 nTPM)
- GPR146: (group enriched, 95.4 nTPM)
- GPR27 (G protein-coupled receptor 27): (group enriched, 2.8 nTPM)
- GPR34: (group enriched, 113.2 nTPM)
- GPR35: (group enriched, 32.6 nTPM)
- GPR82: (group enriched, 40.1 nTPM)
- GPSM2: (group enriched, 2.8 nTPM)
- GRB10 (growth factor receptor bound protein 10): (group enriched, 3.0 nTPM)
- GRHL1: (immune cell enhanced, 2.2 nTPM)
- GRK3: (group enriched, 2.4 nTPM)
- GSN: (immune cell enhanced, 1140.0 nTPM)
- GSTM4: (immune cell enriched, 343.9 nTPM)
- H1-2: (group enriched, 460.0 nTPM)
- H4C1: (group enriched, 2.9 nTPM)
- H4C8: (group enriched, 5.1 nTPM)
- HAS1: (immune cell enriched, 2.5 nTPM)
- HBA2: (group enriched, 316.7 nTPM)
- HBD: (group enriched, 2.1 nTPM)
- HCK: (group enriched, 708.2 nTPM)
- HES1: (immune cell enriched, 15.6 nTPM)
- HES4: (immune cell enriched, 12.5 nTPM)
- HES6: (immune cell enriched, 5.1 nTPM)
- HHEX: (group enriched, 61.9 nTPM)
- HIC1: (immune cell enhanced, 1.9 nTPM)
- HIF1A: (immune cell enhanced, 155.1 nTPM)
- HILPDA: (immune cell enhanced, 67.5 nTPM)
- HIP1: (group enriched, 6.9 nTPM)
- HK2 (hexokinase 2): (immune cell enhanced, 51.8 nTPM)
- HMGB3: (immune cell enhanced, 11.4 nTPM)
- HP: (group enriched, 80.5 nTPM)
- HPD: (immune cell enhanced, 7.9 nTPM)
- HRH4: (group enriched, 61.3 nTPM)
- HRK: (group enriched, 1.3 nTPM)
- HSD3B7: (group enriched, 27.3 nTPM)
- HSPA4L (heat shock protein family A (Hsp70) member 4 like): (immune cell enhanced, 1.1 nTPM)
- HYAL3: (group enriched, 54.7 nTPM)
- ID2 (inhibitor of DNA binding 2): (immune cell enhanced, 1041.1 nTPM)
- IDO1: (immune cell enriched, 465.9 nTPM)
- IFI30: (group enriched, 3901.6 nTPM)
- IFITM1: (group enriched, 1500.1 nTPM)
- IFRD1: (group enriched, 64.3 nTPM)
- IGFBP6: (immune cell enhanced, 31.7 nTPM)
- IGFBP7: (immune cell enhanced, 21.8 nTPM)
- IL13RA1: (group enriched, 12.1 nTPM)
- IL1RAP: (group enriched, 23.9 nTPM)
- IL33R (interleukin 33 receptor): (group enriched, 29.4 nTPM)
- IL34: (immune cell enriched, 18.6 nTPM)
- IL5RA: (group enriched, 356.1 nTPM)
- IL9R: (immune cell enhanced, 3.5 nTPM)
- IMPA2: (immune cell enhanced, 26.0 nTPM)
- IMPDH1: (group enriched, 89.3 nTPM)
- INAFM2: (immune cell enhanced, 2.7 nTPM)
- INPP1: (immune cell enhanced, 96.3 nTPM)
- ITGA6: (immune cell enhanced, 22.5 nTPM)
- ITM2A: (group enriched, 88.6 nTPM)
- ITSN1: (immune cell enhanced, 5.5 nTPM)
- JAML: (immune cell enhanced, 3539.1 nTPM)
- JUP: (group enriched, 28.8 nTPM)
- KAT8: (immune cell enhanced, 29.9 nTPM)
- KATNIP (katanin interacting protein): (group enriched, 3.6 nTPM)
- KCNE1: (immune cell enhanced, 2.8 nTPM)
- KCNE3: (group enriched, 23.5 nTPM)
- KCNJ6: (immune cell enhanced, 1.3 nTPM)
- KCNJ8: (immune cell enriched, 1.5 nTPM)
- KCTD15: (group enriched, 6.1 nTPM)
- KHDRBS3: (immune cell enriched, 1.2 nTPM)
- KIAA0930: (group enriched, 8.6 nTPM)
- KIF23: (immune cell enhanced, 4.6 nTPM)
- KIT: (group enriched, 9.6 nTPM)
- KLHDC8B: (immune cell enhanced, 28.8 nTPM)
- KLHL13: (immune cell enhanced, 7.3 nTPM)
- KLHL21: (group enriched, 21.4 nTPM)
- KSR1: (immune cell enhanced, 3.9 nTPM)
- LACC1: (group enriched, 3.1 nTPM)
- LAMP3: (immune cell enhanced, 5.6 nTPM)
- LCAT: (immune cell enhanced, 1.9 nTPM)
- LGALS12: (immune cell enriched, 556.2 nTPM)
- LGALSL (galectin like): (immune cell enhanced, 1.5 nTPM)
- LIMK2: (group enriched, 40.1 nTPM)
- LIMS3: (immune cell enriched, 1.4 nTPM)
- LIN7A: (group enriched, 15.8 nTPM)
- LINGO3: (group enriched, 4.0 nTPM)
- LIPN: (group enriched, 10.3 nTPM)
- LPAR1: (group enriched, 18.4 nTPM)
- LPCAT2: (immune cell enhanced, 199.7 nTPM)
- LPGAT1: (immune cell enhanced, 16.2 nTPM)
- LRMDA: (group enriched, 22.2 nTPM)
- LRRC17: (immune cell enriched, 9.9 nTPM)
- LRRC25: (group enriched, 357.0 nTPM)
- LSM14B: (immune cell enhanced, 2.3 nTPM)
- LTC4S: (group enriched, 63.3 nTPM)
- LYL1: (immune cell enhanced, 6.4 nTPM)
- LYPD1: (immune cell enriched, 3.6 nTPM)
- MANBA: (immune cell enhanced, 16.6 nTPM)
- MAP4K5: (group enriched, 5.5 nTPM)
- MAPK3: (group enriched, 49.2 nTPM)
- MAPK8IP3: (immune cell enhanced, 3.0 nTPM)
- MARCHF1 (membrane associated ring-CH-type finger 1): (group enriched, 25.5 nTPM)
- MARCKSL1: (immune cell enriched, 253.1 nTPM)
- MARK3: (immune cell enriched, 102.0 nTPM)
- MBOAT2: (group enriched, 1.7 nTPM)
- MBOAT7: (group enriched, 265.9 nTPM)
- MCOLN1: (group enriched, 106.1 nTPM)
- MCTP1: (group enriched, 13.3 nTPM)
- MEGF6: (immune cell enhanced, 1.9 nTPM)
- MFAP3L: (group enriched, 1.8 nTPM)
- MFAP4: (group enriched, 1.0 nTPM)
- MGAT3: (immune cell enhanced, 1.1 nTPM)
- MGAT4B: (immune cell enriched, 5.5 nTPM)
- MID1IP1 (MID1 interacting protein 1): (immune cell enhanced, 15.7 nTPM)
- MINDY1: (group enriched, 56.7 nTPM)
- MIURF: (immune cell enhanced, 1.0 nTPM)
- MPP1: (immune cell enhanced, 216.2 nTPM)
- MPPE1: (group enriched, 101.8 nTPM)
- MPZL3 (myelin protein zero like 3): (group enriched, 99.4 nTPM)
- MRTFA: (immune cell enhanced, 189.9 nTPM)
- MSRA: (immune cell enhanced, 5.7 nTPM)
- MSRB1: (group enriched, 1424.3 nTPM)
- MSRB3: (immune cell enhanced, 41.8 nTPM)
- MTARC1: (group enriched, 13.7 nTPM)
- MYB: (group enriched, 5.3 nTPM)
- MYCT1: (immune cell enriched, 30.7 nTPM)
- MYL9: (immune cell enhanced, 2.2 nTPM)
- MZT2A: (immune cell enhanced, 79.8 nTPM)
- NAA80: (immune cell enriched, 56.5 nTPM)
- NBPF1: (immune cell enhanced, 1.2 nTPM)
- NCF1: (group enriched, 1565.9 nTPM)
- NCF2 (neutrophil cytosolic factor 2): (immune cell enhanced, 1253.7 nTPM)
- NCF4: (group enriched, 751.6 nTPM)
- NDFIP2: (immune cell enhanced, 28.4 nTPM)
- NDST1 (N-deacetylase and N-sulfotransferase 1): (group enriched, 3.6 nTPM)
- NECTIN2: (immune cell enhanced, 10.4 nTPM)
- NHLRC4: (immune cell enhanced, 2.3 nTPM)
- NHSL2: (immune cell enhanced, 14.4 nTPM)
- NKX3-1: (group enriched, 54.2 nTPM)
- NLRP12: (group enriched, 23.2 nTPM)
- NLRX1: (immune cell enhanced, 15.9 nTPM)
- NMT2: (group enriched, 13.6 nTPM)
- NOD2: (group enriched, 5.6 nTPM)
- NOTCH2NLA: (group enriched, 90.4 nTPM)
- NPEPL1: (group enriched, 7.2 nTPM)
- NPM2: (immune cell enhanced, 1.5 nTPM)
- NR6A1 (nuclear receptor subfamily 6 group A member 1): (group enriched, 1.2 nTPM)
- NSMF: (group enriched, 3.6 nTPM)
- NT5M: (immune cell enhanced, 1.3 nTPM)
- NTAN1: (immune cell enhanced, 17.6 nTPM)
- NUDT16: (group enriched, 47.1 nTPM)
- NUDT17: (group enriched, 17.5 nTPM)
- NUDT4B: (immune cell enhanced, 3.3 nTPM)
- OGFR: (group enriched, 12.5 nTPM)
- OLFM2: (immune cell enhanced, 49.8 nTPM)
- OLIG1: (group enriched, 37.6 nTPM)
- OLIG2: (immune cell enriched, 19.0 nTPM)
- OPRL1: (group enriched, 5.8 nTPM)
- ORAI2: (group enriched, 24.9 nTPM)
- OSCAR: (group enriched, 26.4 nTPM)
- OSGIN2: (group enriched, 7.0 nTPM)
- OXER1: (group enriched, 158.2 nTPM)
- P2RY14: (group enriched, 230.9 nTPM)
- P2RY2: (immune cell enhanced, 57.7 nTPM)
- PADI2: (group enriched, 43.4 nTPM)
- PADI4: (group enriched, 97.7 nTPM)
- PAK1: (group enriched, 293.3 nTPM)
- PANK4: (immune cell enhanced, 1.0 nTPM)
- PAPSS1: (group enriched, 360.6 nTPM)
- PCBP3: (immune cell enhanced, 3.0 nTPM)
- PCTP: (immune cell enhanced, 241.7 nTPM)
- PDE4D: (immune cell enriched, 58.2 nTPM)
- PDGFD: (group enriched, 9.5 nTPM)
- PDK4: (group enriched, 38.2 nTPM)
- PDLIM1: (group enriched, 190.2 nTPM)
- PDLIM7: (group enriched, 121.5 nTPM)
- PFKFB2: (group enriched, 20.8 nTPM)
- PFKFB4 (6-phosphofructo-2-kinase/fructose-2,6-biphosphatase 4): (group enriched, 22.0 nTPM)
- PGD: (group enriched, 1077.6 nTPM)
- PGLYRP1: (group enriched, 445.1 nTPM)
- PGLYRP3: (group enriched, 3.7 nTPM)
- PHOSPHO1: (group enriched, 171.7 nTPM)
- PIGX: (immune cell enhanced, 87.8 nTPM)
- PIK3R3: (immune cell enhanced, 5.8 nTPM)
- PIK3R6: (group enriched, 75.9 nTPM)
- PILRB: (immune cell enhanced, 251.7 nTPM)
- PIP5K1B: (immune cell enriched, 34.6 nTPM)
- PKP2: (group enriched, 6.9 nTPM)
- PLA2G4A: (group enriched, 7.9 nTPM)
- PLAAT5: (group enriched, 16.4 nTPM)
- PLAC9 (placenta associated 9): (immune cell enhanced, 1.0 nTPM)
- PLB1: (group enriched, 3.0 nTPM)
- PLEKHA7: (group enriched, 3.7 nTPM)
- PLIN2: (group enriched, 583.3 nTPM)
- PLTP: (immune cell enhanced, 29.6 nTPM)
- PMP22: (group enriched, 43.1 nTPM)
- PNMA6A: (immune cell enriched, 2.0 nTPM)
- PNPLA1: (group enriched, 18.9 nTPM)
- PPARA: (group enriched, 9.8 nTPM)
- PPDPF: (immune cell enriched, 26.0 nTPM)
- PPP1R18: (group enriched, 216.0 nTPM)
- PPP1R1B: (immune cell enriched, 1.0 nTPM)
- PPP1R3B: (group enriched, 15.7 nTPM)
- PPP1R3D: (immune cell enhanced, 3.0 nTPM)
- PPP2R5B: (immune cell enriched, 8.9 nTPM)
- PPT1: (group enriched, 625.5 nTPM)
- PRDM1: (group enriched, 11.0 nTPM)
- PRDM5: (group enriched, 7.5 nTPM)
- PRIMPOL (primase and DNA directed polymerase): (immune cell enhanced, 24.1 nTPM)
- PRKCZ: (immune cell enriched, 16.3 nTPM)
- PRSS21: (group enriched, 33.0 nTPM)
- PRSS33: (immune cell enriched, 1353.2 nTPM)
- PRSS36: (immune cell enhanced, 2.0 nTPM)
- PRSS41: (immune cell enriched, 10.5 nTPM)
- PSTPIP2: (immune cell enhanced, 112.7 nTPM)
- PTAFR: (group enriched, 908.6 nTPM)
- PTGDR2: (group enriched, 234.5 nTPM)
- PYCARD: (group enriched, 950.8 nTPM)
- PYGL: (immune cell enhanced, 141.4 nTPM)
- PYROXD2: (immune cell enriched, 190.9 nTPM)
- RAB11FIP4: (immune cell enhanced, 78.8 nTPM)
- RAB40C: (immune cell enhanced, 14.0 nTPM)
- RAB44: (group enriched, 7.2 nTPM)
- RAB4A: (immune cell enhanced, 32.8 nTPM)
- RENBP: (immune cell enhanced, 2.7 nTPM)
- REPS2: (group enriched, 4.5 nTPM)
- RGL4: (immune cell enhanced, 394.7 nTPM)
- RGS1: (group enriched, 25.8 nTPM)
- RGS18: (immune cell enhanced, 353.9 nTPM)
- RHOB: (group enriched, 18.0 nTPM)
- RHOBTB3: (immune cell enhanced, 7.4 nTPM)
- RHOQ: (group enriched, 4.2 nTPM)
- RHOXF1P3 (Rhox homeobox family member 1 pseudogene 3): (group enriched, 49.6 nTPM)
- RILP: (group enriched, 1.0 nTPM)
- RIN3 (Ras and Rab interactor 3): (group enriched, 54.2 nTPM)
- RIPOR1: (group enriched, 9.4 nTPM)
- RNASE2: (group enriched, 1355.1 nTPM)
- RNASE3: (immune cell enriched, 307.0 nTPM)
- RNF103: (immune cell enhanced, 7.3 nTPM)
- RNF130: (group enriched, 331.9 nTPM)
- RNF144A (ring finger protein 144A): (immune cell enhanced, 6.1 nTPM)
- RNF187: (immune cell enhanced, 3.6 nTPM)
- ROPN1L: (group enriched, 55.2 nTPM)
- RPS10-NUDT3: (immune cell enhanced, 27.3 nTPM)
- RPS6KA2 (ribosomal protein S6 kinase A2): (immune cell enriched, 22.4 nTPM)
- RRBP1 (ribosome binding protein 1): (immune cell enhanced, 38.6 nTPM)
- RSAD2: (group enriched, 43.3 nTPM)
- RTN2 (reticulon 2): (group enriched, 2.6 nTPM)
- S100P (S100 calcium binding protein P): (group enriched, 839.7 nTPM)
- S100Z: (group enriched, 31.9 nTPM)
- SCPEP1: (immune cell enhanced, 319.1 nTPM)
- SEMA4A (semaphorin 4A): (group enriched, 120.5 nTPM)
- SEMA7A: (group enriched, 3.1 nTPM)
- SEMG1: (immune cell enriched, 26.9 nTPM)
- SEPTIN5: (group enriched, 15.5 nTPM)
- SERPINB10: (immune cell enhanced, 1.0 nTPM)
- SERPINB2: (immune cell enhanced, 10.0 nTPM)
- SGK1: (group enriched, 170.2 nTPM)
- SGMS2: (group enriched, 2.4 nTPM)
- SH3BP5L (SH3 binding domain protein 5 like): (group enriched, 4.1 nTPM)
- SHISA4: (group enriched, 24.6 nTPM)
- SIGLEC10: (group enriched, 767.4 nTPM)
- SIGLEC11: (immune cell enhanced, 1.4 nTPM)
- SIGLEC7 (sialic acid binding Ig like lectin 7): (immune cell enhanced, 242.7 nTPM)
- SIGLEC8: (immune cell enriched, 290.9 nTPM)
- SIRPA: (group enriched, 48.7 nTPM)
- SIRPB2 (signal regulatory protein beta 2): (group enriched, 31.7 nTPM)
- SIRT7 (sirtuin 7): (immune cell enhanced, 22.3 nTPM)
- SLC14A2: (immune cell enhanced, 1.5 nTPM)
- SLC16A14 (solute carrier family 16 member 14): (immune cell enriched, 11.3 nTPM)
- SLC24A3 (solute carrier family 24 member 3): (group enriched, 1.9 nTPM)
- SLC25A1: (immune cell enhanced, 102.1 nTPM)
- SLC29A1 (solute carrier family 29 member 1 (Augustine blood group)): (immune cell enriched, 1049.2 nTPM)
- SLC45A4: (group enriched, 8.3 nTPM)
- SLC47A1: (group enriched, 12.2 nTPM)
- SLC7A8: (immune cell enhanced, 11.8 nTPM)
- SMAD7 (SMAD family member 7): (immune cell enhanced, 5.6 nTPM)
- SMIM1: (immune cell enriched, 48.7 nTPM)
- SMIM10: (immune cell enhanced, 2.0 nTPM)
- SMIM29: (immune cell enhanced, 414.0 nTPM)
- SMPDL3B: (group enriched, 3.3 nTPM)
- SNAP23: (immune cell enhanced, 681.5 nTPM)
- SNX14: (immune cell enhanced, 19.2 nTPM)
- SNX21 (sorting nexin family member 21): (group enriched, 4.9 nTPM)
- SORD: (group enriched, 62.8 nTPM)
- SPATA45: (immune cell enhanced, 1.6 nTPM)
- SPATC1L: (immune cell enhanced, 36.2 nTPM)
- SPI1: (immune cell enhanced, 180.0 nTPM)
- SPINK8: (group enriched, 1.1 nTPM)
- SPNS3: (group enriched, 355.4 nTPM)
- SSH2: (immune cell enhanced, 135.2 nTPM)
- SSH3: (immune cell enhanced, 11.2 nTPM)
- ST3GAL6: (immune cell enhanced, 41.3 nTPM)
- STAC: (group enriched, 1.5 nTPM)
- STMP1: (group enriched, 127.9 nTPM)
- STX11: (group enriched, 102.7 nTPM)
- STX3 (syntaxin 3): (group enriched, 74.2 nTPM)
- STX7: (group enriched, 49.2 nTPM)
- STXBP5: (immune cell enhanced, 1.1 nTPM)
- SUSD1: (group enriched, 11.1 nTPM)
- SVOPL: (immune cell enriched, 2.1 nTPM)
- SYCP2L (synaptonemal complex protein 2 like): (group enriched, 3.4 nTPM)
- SYK: (group enriched, 83.6 nTPM)
- SYNE1: (immune cell enhanced, 56.6 nTPM)
- SYNE2: (immune cell enhanced, 73.9 nTPM)
- TACSTD2: (immune cell enhanced, 15.1 nTPM)
- TALDO1: (immune cell enhanced, 2876.7 nTPM)
- TBXAS1 (thromboxane A synthase 1): (group enriched, 315.0 nTPM)
- TEC: (group enriched, 13.4 nTPM)
- TFEB: (group enriched, 17.0 nTPM)
- TFF3: (immune cell enriched, 1.6 nTPM)
- TFR2: (group enriched, 1.9 nTPM)
- TGFA (transforming growth factor alpha): (group enriched, 23.9 nTPM)
- TGFB1: (immune cell enhanced, 3.9 nTPM)
- THBS1: (immune cell enhanced, 15.8 nTPM)
- THBS4: (immune cell enriched, 4.6 nTPM)
- THEMIS2: (group enriched, 341.9 nTPM)
- TIGD3: (group enriched, 10.9 nTPM)
- TKT: (group enriched, 274.7 nTPM)
- TKTL1: (group enriched, 61.0 nTPM)
- TM6SF1: (group enriched, 196.3 nTPM)
- TMCC3: (immune cell enhanced, 47.0 nTPM)
- TMEM102 (transmembrane protein 102): (immune cell enhanced, 3.9 nTPM)
- TMEM140: (group enriched, 109.4 nTPM)
- TMEM154: (group enriched, 20.8 nTPM)
- TMEM216: (immune cell enhanced, 232.7 nTPM)
- TMEM273: (immune cell enriched, 269.8 nTPM)
- TMEM38A (transmembrane protein 38A): (group enriched, 12.3 nTPM)
- TMIGD3: (immune cell enriched, 63.0 nTPM)
- TMT1A: (group enriched, 69.9 nTPM)
- TNFRSF12A: (group enriched, 140.0 nTPM)
- TNFSF12-TNFSF13: (immune cell enhanced, 7.1 nTPM)
- TNNT1: (immune cell enriched, 212.2 nTPM)
- TOX2: (immune cell enhanced, 6.6 nTPM)
- TREML4: (group enriched, 4.5 nTPM)
- TREX2: (group enriched, 2.6 nTPM)
- TRIB1: (group enriched, 9.9 nTPM)
- TRPC6 (transient receptor potential cation channel subfamily C member 6): (immune cell enriched, 2.3 nTPM)
- TSEN34: (group enriched, 1.9 nTPM)
- TSPAN16: (group enriched, 19.2 nTPM)
- TSPAN2: (group enriched, 56.0 nTPM)
- TTC7B: (group enriched, 8.1 nTPM)
- TUBA8: (group enriched, 2.7 nTPM)
- TUBGCP4: (immune cell enhanced, 13.8 nTPM)
- TWIST2: (immune cell enriched, 4.7 nTPM)
- TYMP: (group enriched, 75.1 nTPM)
- UBALD1: (immune cell enhanced, 8.8 nTPM)
- UBTD1 (ubiquitin domain containing 1): (immune cell enhanced, 6.4 nTPM)
- UGGT2: (group enriched, 2.6 nTPM)
- UGT2B11: (group enriched, 3.6 nTPM)
- UGT2B28: (immune cell enhanced, 1.3 nTPM)
- VDR: (group enriched, 1.9 nTPM)
- VLDLR: (immune cell enriched, 6.3 nTPM)
- VPS37C: (group enriched, 1.7 nTPM)
- VSTM1: (immune cell enriched, 129.6 nTPM)
- WAS: (immune cell enhanced, 45.5 nTPM)
- WIPI1: (group enriched, 224.2 nTPM)
- WNT5B: (immune cell enhanced, 1.5 nTPM)
- XK: (group enriched, 5.8 nTPM)
- XKR8: (group enriched, 203.2 nTPM)
- YPEL3: (group enriched, 31.1 nTPM)
- ZBTB42: (immune cell enriched, 5.4 nTPM)
- ZDHHC19: (group enriched, 1.2 nTPM)
- ZNF154: (immune cell enhanced, 2.1 nTPM)
- ZNF597 (zinc finger protein 597): (immune cell enhanced, 8.8 nTPM)
- ZNF687: (immune cell enhanced, 13.5 nTPM)
- ZSCAN29: (immune cell enhanced, 3.0 nTPM)
